# NAD+ nucleosidase activity, cyclic ADP-ribose generating

Organism: Mus musculus
Source: Gene Ontology annotations
Aspect: molecular function
Evidence codes: EXP inferred from experiment; IBA biological aspect of ancestor; IEA electronic annotation; ISO sequence orthology; ISS sequence or structural similarity

Catalysis of the reaction: NAD+ + H2O = ADP-D-ribose + nicotinamide + H+, in a two step reaction: first an ADP-ribosyl cyclase reaction to synthesise cyclic ADP-ribose, followed by a cyclic ADP-ribose hydrolase reaction to generate (linear) ADP-ribose.

Genes annotated directly (3):
- Bst1 (bone marrow stromal cell antigen 1): enables, IEA; ISS; IBA; ISO
- Cd38 (CD38 antigen): enables, EXP PMID:11829748; IEA; IBA; ISO
- Sarm1 (sterile alpha and HEAT/Armadillo motif containing 1): enables, IEA; ISS; ISO

Genes annotated directly: enables, IEA (8):
Il18r1 Il1rap Il18rap Il1r1 Il1rl1 Il1rapl2 Il1rl2 Il1rapl1

Identifier: GO:0061809
Synonyms: ADP-ribosyl cyclase/cyclic ADP-ribose hydrolase
Parent terms: is a hydrolase activity, hydrolyzing N-glycosyl compounds
